Relations of Homo sapiens AKR7A2 in curated interaction databases, through Pathway Commons

AKR7A2 interacts with ACAT1 (BioGRID) [PMID 33961781]; ACTR10 (BioGRID) [PMID 33961781]; ACTR1A (BioGRID) [PMID 33961781]; ACTR1B (BioGRID) [PMID 33961781]; AKR7A3 (IntAct/BioGRID/HPRD) [PMID 16189514, 26186194, 28514442, 31515488, 32296183, 33961781]; AKR7L (BioGRID) [PMID 33961781]; ANXA5 (BioGRID) [PMID 35831314]; APBB2 (IntAct) [PMID 32814053]; ARMT1 (BioGRID) [PMID 35831314]; ATXN3 (IntAct) [PMID 32814053]; AURKA (BioGRID) [PMID 32989298]; BAP1 (BioGRID) [PMID 35446349]; BIRC2 (IntAct/BioGRID) [PMID 30561431]; BOD1L1 (IntAct/BioGRID) [PMID 26496610]; CCNB1 (IntAct/BioGRID) [PMID 26496610]; CDK2 (IntAct/BioGRID) [PMID 26496610]; CEP70 (IntAct) [PMID 31515488]; CFAP298 (IntAct/BioGRID) [PMID 26496610]; CTR9 (IntAct/BioGRID) [PMID 26496610]; CYGB (IntAct) [PMID 28536627]; DCTN2 (BioGRID) [PMID 33961781]; DCTN3 (BioGRID) [PMID 33961781]; DCTN4 (BioGRID) [PMID 33961781]; DCTN6 (BioGRID) [PMID 33961781]; DISC1 (IntAct) [PMID 31413325].
AKR7A2 interacts with DUSP12 (BioGRID) [PMID 26344197]; EYA2 (BioGRID) [PMID 27432908]; F2 (HPRD) [PMID 9576847]; FADD (IntAct/BioGRID) [PMID 30561431]; FAN1 (IntAct/BioGRID) [PMID 26496610]; FN1 (BioGRID) [PMID 19738201]; HLA-B (IntAct) [PMID 17353931]; HSCB (IntAct/BioGRID) [PMID 28380382]; HSF1 (BioGRID) [PMID 36339263]; IGF1R (BioGRID) [PMID 36736316]; IKBKG (IntAct/BioGRID) [PMID 30561431]; INSR (BioGRID) [PMID 36736316]; ITGA4 (BioGRID) [PMID 22623428]; KATNA1 (IntAct/BioGRID) [PMID 26496610]; LEO1 (IntAct/BioGRID) [PMID 26496610]; LRRK2 (IntAct) [PMID 31046837]; MAPT (IntAct) [PMID 35063084]; MAX (BIND) [PMID 12808131]; MCPH1 (BioGRID) [PMID 29150431]; MSH6 (IntAct/BioGRID) [PMID 26496610]; MTM1 (BioGRID) [PMID 27432908]; MTMR12 (BioGRID) [PMID 27432908]; MTMR14 (BioGRID) [PMID 27432908]; MVB12A (BioGRID) [PMID 33961781]; MYC (BIND) [PMID 12808131].
AKR7A2 interacts with NR3C1 (BioGRID) [PMID 31182584]; PCNA (IntAct/BioGRID) [PMID 26496610]; PLAA (BioGRID) [PMID 35831314]; PLEKHA4 (BioGRID) [PMID 31091453]; PRKN (BioGRID) [PMID 35256949]; PSMC1 (BioGRID) [PMID 26344197]; PTPN21 (BioGRID) [PMID 27432908]; PTPN22 (BioGRID) [PMID 27432908]; RALA (IntAct/BioGRID) [PMID 26496610]; SMC1A (IntAct/BioGRID) [PMID 26496610]; TBK1 (BioGRID) [PMID 37506885]; TFCP2 (BioGRID) [PMID 33961781]; TOLLIP (BioGRID) [PMID 33545068]; TRADD (IntAct/BioGRID) [PMID 30561431]; TRIM63 (BioGRID) [PMID 15967462]; TRIM67 (BioGRID) [PMID 36215168]; TXN (BioGRID) [PMID 26344197]; VCAM1 (IntAct) [PMID 22623428]; VPS37B (BioGRID) [PMID 33961781]; ZBTB1 (IntAct/BioGRID) [PMID 31515488, 32296183]; ZRANB1 (BioGRID) [PMID 35944360].